Organism: Homo sapiens
Source: Enrichr library PFOCR Pathways 2023
Set type: genes read from a pathway figure of a published paper
Resource: https://pfocr.wikipathways.org/

Genes (11):
REL IL18 RELA STAT1 NFKB2 NFKB1 RELB NR3C1 TP53 HDAC3 TNF

Set: PMC4729697 F7
Study: PMC4729697
